Organism: Homo sapiens
Source: Rat Genome Database disease ontology annotations
Evidence codes: EXP inferred from experiment; IAGP association of genotype and phenotype

Genes annotated directly (1):
- NFIX (nuclear factor I X): EXP from CTD; IAGP from ClinVar; IAGP from OMIM; 7 more

Disease: Marshall-Smith syndrome
A syndrome that is characterized by advanced bone age, failure to thrive, respiratory problems, dysmorphic facial features, and variable mental retardation.
Identifier: DOID:0050858
Synonyms: MRSHSS
Parent terms: is a septooptic dysplasia; is a bone development disease; is a syndrome; is a Multiple Abnormalities; is a Craniofacial Abnormalities
